PD129270
Homo sapiens, Probes & Drugs

Targets (11):
- HDAC1 (histone deacetylase 1): biochemical pActivity 6.82
- HDAC10 (histone deacetylase 10): biochemical pActivity 6.82
- HDAC11 (histone deacetylase 11): biochemical pActivity 6.82
- HDAC2 (histone deacetylase 2): biochemical pActivity 6.82
- HDAC3 (histone deacetylase 3): biochemical pActivity 6.82
- HDAC4 (histone deacetylase 4): biochemical pActivity 6.82
- HDAC5 (histone deacetylase 5): biochemical pActivity 6.82
- HDAC6 (histone deacetylase 6): biochemical pActivity 6.82
- HDAC7 (histone deacetylase 7): biochemical pActivity 6.82
- HDAC8 (histone deacetylase 8): biochemical pActivity 6.82
- HDAC9 (histone deacetylase 9): biochemical pActivity 6.82
